Hereditary motor and sensory neuropathy type 6 ORPHA:90120
Homo sapiens, Enrichr library Orphanet Augmented 2021

Set type: genes associated with a disease
Resource: http://www.orphadata.org/

Genes (102):
AASDHPPT, ACADM, ACO2, AFG3L2, AGL, ANKRD13C, API5, ATP2A2, ATP5F1B, BPNT2, BTBD1, CAB39, CANX, CAPRIN1, CDC50A, CLCN3, CLTC, CMPK1, COPA, COPS2, CUL1, CUL5, DCAF6, DCTN4, DDX1,
DLAT, DLD, DNM1L, ECPAS, EIF4G2, EIF4H, EPRS1, EXOC5, FAM168B, FAM199X, FAM20B, FBXO28, FH, G3BP2, GFM1, GFM2, GHITM, GRSF1, HADHB, HIGD1A, HS2ST1, IARS2, IDH3A, IMMT, IPO7,
KPNA3, KPNA4, LANCL1, LMBRD2, LRPPRC, MDH1, MFN2, MMUT, MRPL35, MTPN, NAA50, NARS1, NDUFS1, NEK7, OGDH, OPA1, PAFAH1B1, PAIP1, PANK3, PEX19, PIGK, PJA2, POLR2B, PPP1CB, PSMD1,
RAB10, RAB3GAP1, RABEP1, RANBP6, RNF14, SCYL2, SETD3, SKIC3, SLC25A46, SLC30A9, STARD7, SUCLA2, TMED7, TOMM70, TRIP12, TRUB1, UBE3C, UBQLN1, UBR3, UHMK1, UQCRC2, USO1, VDAC3, YWHAG, ZFP91,
ZFR, ZHX1
